Organism: Homo sapiens
Source: Alliance of Genome Resources disease annotations
Evidence codes: IAGP association of genotype and phenotype

Associated genes (1):
- GATA6 (GATA binding protein 6): implicated, IAGP

Disease: pancreatic hypoplasia-diabetes-congenital heart disease syndrome
A syndrome characterized by partial pancreatic agenesis, diabetes mellitus, and heart anomalies that has material basis in heterozygous mutation in GATA6 on chromosome 18q11.2.
Identifier: DOID:0111733
Synonyms: congenital pancreatic hypoplasia with diabetes mellitus and congenital heart disease; GATA6-RELATED CONGENITAL HEART DISEASE WITH OR WITHOUT PANCREATIC AGENESIS OR NEONATAL DIABETES; HDCA; heart defects, congenital, and other congenital anomalies; PACHD; pancreatic agenesis and congenital heart defects
Parent terms: is a autosomal dominant disease; is a pancreatic agenesis; is a congenital heart disease; is a syndrome; is a diabetes mellitus
